# superficial stratum of DgSe

Organism: Mus musculus (genes given as human orthologs)
Source: Harmonizome dataset Allen Brain Atlas Adult Mouse Brain Tissue Gene Expression Profiles
Set type: tissue
Association: gene-tissue associations by differential expression of gene across tissues
Measurement: gene expression by in situ hybridization

High expression (515):
NGFR PCDHAC1 CREB1 LPAR5 GBX1 ANGPTL7 SPAG11B ODF1 RAB4B ELFN1 PGC RAB3B CHEK1 GNRH1 SPINK1 MZF1 ICAM1 MZT1 NPHS2 SELENOO SHOC1 HTR1A NTRK1 SCN3A BMX
LRRC38 INSRR FAM174C ACO1 TMEM65 FUT7 PRKN CACNA2D2 LHX6 TMC7 ZSWIM2 OR51F2 LANCL3 ZCRB1 C12orf60 SLC4A3 ARHGAP30 PLCE1 OR51I2 ENY2 ZSCAN20 SEMA3C SNX33 VPS51 UVSSA
PHYH ACSM5 CFAP20DC EXOC3 PLB1 UPB1 GRK1 PUS10 ZFR2 MAPT TYMS CNN1 DERL2 MDC1 FAHD1 ACADVL AMIGO1 ALDH4A1 OVGP1 C1QTNF3 INSYN2A NOS2 SLC32A1 ATP11B GPR65
LRRC55 LINS1 PILRA GUSB SGCD UNC45A OR2V2 ART5 LEO1 YTHDC1 MCM8 ZNF658 PGLS IL4I1 KCTD20 XRN2 CD72 C1orf54 KISS1R TPGS2 SLITRK4 RANBP6 C1orf146 PGGT1B UQCRC1
MYD88 SLC2A9 ABCC6 OMD RAB44 ALCAM NUP205 HPDL ARHGEF15 NFRKB REG1A ICA1L XIRP1 RBBP6 VPS28 DOCK5 REST CBX7 GALNTL6 CAPN7 PPT1 AICDA LAMC3 SYT4 LSM1
LRRD1 VAV1 C17orf75 PDE3A IDH1 PTPRH MESP1 PFN3 POLQ CTNS SAR1A PDIK1L STAB1 OSBPL9 PARP8 RXFP3 DLL4 MBD5 ITIH2 CCER1 HHAT RASSF8 BIRC3 ASCL1 TAB1
TMPO CLIP2 LPAR3 CYP24A1 C10orf90 CHDH CTRL P3H3 TRAT1 CDH8 IL33R NXPE2 TRPC7 PGLYRP3 MID2 PABPN1 GRTP1 POLK ISOC1 SERPINA10 NFATC3 ADGRG7 LBX1 WSB1 OR52B4
ARHGAP4 DHRS13 RSPO4 ACOXL TSPAN10 TP53BP1 MCHR1 IDH2 PIGV ANKRD13D B3GALT4 C3orf18 CNNM3 SLC22A2 ETNPPL MEST LRTM1 GDF15 TMEM68 KLK3 DACH2 GDPD3 KLF4 ADAMTS16 CLN3
NANOS2 NIPSNAP2 NDUFB9 BACE2 CAV3 ETFB RAB33B SATB1 MYOF CD300LD EPHB4 MON1B FGFBP1 SP4 SLC5A7 PRKCSH CYP21A2 THBS2 ORC5 MTARC1 ITGAM TCF3 ENTPD8 FGF23 AP5S1
SHROOM1 SPAM1 DISC1 BTNL2 CPB1 IRF7 GC NGB LCN2 LYPD6 ZNF770 CDC20 DNAAF5 SLC6A1 CNTN1 PRAP1 LMBR1 MRGPRG ZNF830 ISG20 UBE4A DSCAM CASTOR1 TBCE LOC728392
PREX2 HOXD10 ANKMY2 ADAMTS12 SSMEM1 ANKRD39 TACR3 ARRDC3 SPCS2 USP37 ERMAP PTGS1 ACER3 NDUFC1 HJV IGBP1 NEURL2 UNC79 FSTL5 EPHX2 RIMKLB B3GALT1 CNGA4 SACK1B CNGB3
ANAPC13 IPO9 IL17B TDRD7 WDR33 ZP2 C21orf91 URGCP STARD4 CLPB DUSP10 PPARGC1A ERP44 TRAPPC2L CASP4 DNAJC17 ZFP90 SUCNR1 GAD2 XPO1 TIFA MAFK PRPF40B VKORC1L1 PISD
GTF3C2 SLC35G2 NRSN2 BAHCC1 OR1I1 GPR176 NRP2 GLT6D1 SLF1 CEP55 EPS8L2 ABHD15 HOOK2 ZNF804A RECQL4 CHAT CENPM P3H1 GNL3L PIGM FGF14 CDC25A SFXN2 GPR88 ETV4
ZBTB14 ADAP2 ALDH16A1 MRPS9 CTDP1 GSX1 MRGPRE ZBTB41 LGSN NUDT14 RFXANK SDHA MALSU1 ADAMTS10 POLR2D C14orf180 NPEPPS SFR1 RALA TACR1 ALDH3A1 HESX1 ZFP3 PTGR2 KCTD10
CNR1 AGPAT1 NHEJ1 CD44 SETD5 LRRC72 CNGA2 CIB2 ELMOD3 TRAM1L1 ADCK1 CXCL10 KLK9 FHL5 TIAL1 TRPC5 OR52B2 PPEF2 IL1B EPX KCND3 P2RY10 UCKL1 OPRM1 MUSTN1
ESR1 TARBP2 SERPINI2 RNF215 ATG4A MPPED2 CTNNA2 CLEC4A CERT1 CCL19 IVD MC4R PTPRS FGF2 KRT7 SULF2 AASDHPPT AVPR1A RNF103 ZBED5 SCOC ZDHHC11 LAD1 ZDHHC17 ACSL5
DYNC1LI1 ANGPTL3 INTS8 MN1 AGRP KCNS2 TMEM253 MSGN1 ITGB1 MRPS11 ABCB10 ATRAID AQP3 RALYL ATF5 MAGI3 ZNF606 FAM3B CPLANE2 IFT52 NAV1 PTX3 VPS4B GRHL2 CLPP
PIERCE2 SPACA3 USP11 CCNH LIPN GABRA3 GPRIN3 PLEK SSBP2 NIPSNAP1 COL4A3 COL11A2 SLC17A9 C1D SRFBP1 BET1 BHLHA15 NTAQ1 RFTN1 FREM2 KLHL5 CBX2 PTP4A3 LRRC40 KLHDC8B
UTS2 SLC10A4 CCL3L3 VPREB3 UFSP1 EPHA2 HACL2 ITGAE SVBP DPP3 KRT81 MAPK7 ZNF565 RPL10 TAS2R40 PAQR3 OSBPL2 IGSF5 PCDHB14 C5 MAGEH1 AK2 POSTN CLEC12A ITPK1
ABCB7 RAB21 TAS2R42 CCDC70 ANKRD65 MARCHF7 KRTCAP2 MRPL50 SH3KBP1 SNX22 STARD3NL CSPP1 CCAR1 HNF4A MAGEB1 SNAPC3 RAB9A CYP17A1 DCLRE1B TESK1 CD300E ANGEL2 IFNLR1 SQOR RBM4B
ALOXE3 CREBRF RNASE9 GPR158 NPHP3 METTL1 DKK2 HK2 NUDT2 SYCE1 LYPD8 PRPF6 TRA2B ACVR2B PLAC1

Low expression (829):
LRG1 STAT5A MYO7A DSN1 TANGO6 ACOX2 MRPL55 FAM89A PANK1 WDR70 WARS2 PHF21A SARM1 TNNT2 SCEL HOXD1 STEAP4 DHX37 MAD2L2 NIF3L1 COMMD9 NUDT12 GPATCH2 INSM2 SPDYA
IFI35 GATAD2A H2BC18 KCNJ1 KIF6 MTUS1 ZCCHC2 CXCR6 MTERF1 TBP TAB3 GTF2A1L SERTAD3 MON1A TPD52L3 PDCD2 DSP MRPL52 TSPAN12 DTX2 SNX7 SLC35G1 TCF19 CCDC134 IQUB
NPNT STAT4 C2CD3 TAF3 IL1R1 ZNF526 SKIC2 COLGALT2 INSR HTR2B TUFM CFAP276 MRPL41 USPL1 F5 NOX3 NUP155 GCDH BORCS8 BFSP2 ARAP1 PIBF1 SPECC1 LRRK1 GNB5
FBLN5 TUT4 ZNF354C PLA2G2E AK9 SPOUT1 SLC3A2 SSNA1 MICAL2 ITIH4 BRAP LYSET SOCS4 KIF20A AHDC1 TMEM177 UBA1 PCED1A DDX20 ADORA1 MICU1 SERINC2 WDR89 CSNK1D FAAP24
IL10RA LCORL ATP2A3 PLA2G4D NSRP1 TSSK2 UBE2B CIPC TBX22 RARRES1 ADGRF3 LDHC CRIPT PSMD11 CAPN3 AMER1 PLA2G5 SLC7A8 RAP1GAP2 TUFT1 TIPRL TMEM62 RHOU SLC16A12 WNT10B
SEC16B FNIP2 MFSD8 NIM1K SLC11A1 RHOJ NOL9 ACAP1 EPG5 CEP57 PRRG1 ZNF322 CLIP1 LUZP2 THNSL1 CLDN18 RAD1 TCAP PSMB3 AIRIM PFKFB1 C10orf71 RPA3 FOXF1 SLC29A2
SCNN1B ADIPOR1 ODF4 TNKS2 DAPK3 DCP2 DDX49 RCOR1 TREH PRKAA1 TLX3 TAOK3 TMEM43 CD70 ADAMTS17 ZNF18 KCND1 ANKRD9 UBE2D2 FSAF1 GLRA4 GTPBP10 RBFA VGLL4 ANAPC11
INHBB RPGRIP1L MYBPHL LIN54 AGMAT URB2 TUBB1 DPP7 TEPSIN ZBTB43 ITPKC MYORG ZNF704 HDDC2 AGPS MAPKAPK3 SGO1 RWDD4 ULK4 F2RL3 RXRB TASL C15orf61 IFNB1 RBMX
RNF212 TEX30 ANKLE2 PEAK1 SNF8 LOC728637 PABPC5 PSMF1 SLFN12L TTI2 BHLHA9 TMEM208 CCDC14 INVS CCDC110 ITGA7 LOC390937 C1QTNF12 PSMD7 RSF1 CCDC43 PSRC1 RNF217 TREML2 IL12B
SLC30A3 MRPL11 OTUD7B TRIM72 POLA2 PCP2 LATS1 MUTYH MFAP4 FGD4 CHMP3 FIBIN KLHDC7A GRB7 TXNL4B SMPX SLC16A1 ALOX5 RRP1B UBE2R2 HOXC5 POFUT1 GIMAP1-GIMAP5 OSGIN2 AMMECR1L
NPVF UGGT1 DHPS TEX38 GREB1 PPP2R3C DAB2 HYCC2 CYS1 SAMD15 FOXD2 YRDC IFT20 NXPE3 AFF1 UCP3 RBM41 STOML2 TOPBP1 RIPK1 DPCD TLN2 NANOG P2RX5 SEPTIN9
PRSS38 CETN1 SACK1E MRGPRF PTPRU ZFP37 G2E3 BCL2L13 FERMT3 ERI2 SPATA33 ZNF326 SLC41A2 SYNRG SLC25A22 LEPR ZNF48 AQP11 DIRAS2 MBD1 CKMT2 CFAP126 VPS37B NMNAT1 NIBAN2
NPM2 TXNL4A RGP1 GDF7 CDNF CPAP ZC3HAV1 NR6A1 TTLL11 IGFBP2 ATOH8 DCAF6 ELOA MRM1 TMEM170A SEC23IP SALL2 ASAP2 SKIC3 TNFSF12 TRMO HDAC4 GANC C3orf62 SEPTIN1
KLB AIMP1 PRR14L FKRP ITGA1 RBM28 P2RX4 IPMK FMR1 ZNF112 TMEM61 HNRNPA2B1 FBXW9 PRDM15 CSRP3 NOTCH1 KLHL30 RBIS CLEC12B NR2F1 TBX19 YPEL5 SVOPL LYAR DNA2
GARRE1 LSG1 FMC1 LRFN4 CTDNEP1 FOXN2 TMEM107 MME PARG MED18 PELP1 SACK1F DELE1 TTC9C MUCL3 CDV3 TMEM213 RABGAP1L MFAP5 POU4F1 PIGG SNAI3 CDC42BPB TMEM102 ZFP36
RFX7 POLR1B SFTPD ROR2 HELZ CBX4 HOXD3 DDX54 DHX34 TRAF3 PDGFB SAE1 AKT1S1 LARP4B FKBP8 SGMS2 TELO2 ACR EN1 UGT1A4 CCDC9B EME1 FAM124A GLRX3 USH2A
GLIPR2 XK ECM1 HMBOX1 SLC1A2 TRIM54 MARK2 RP1 NREP RAD54L2 CRISP1 DHDH APAF1 TMEM260 IL6R ZNF277 ZIK1 AGAP1 CEP95 CYB561 TRNAU1AP DUSP28 NSMF R3HCC1L CFAP184
METRNL EIF4E ZC3H7B MAGEA10 JAK2 CCNE1 MAPKAPK2 FBXO41 TDRD9 PC YTHDF1 MAD2L1 YTHDC2 PSCA GNPDA1 VEPH1 ABCB6 CCDC102A DMGDH PNPLA3 C16orf86 FITM2 NDUFAF2 TYK2 TMPRSS12
POU4F2 SYTL1 GATAD2B SP1 PI15 ARF4 ADCY9 F13B IPPK SPATA32 CNDP2 UNC119B PRCP ZNF513 LARP6 MYBL2 TCF15 LYSMD2 INTS15 SACK1G NCF4 FUT2 UBA3 TOMM34 SRPRA
RADX CLVS2 FEZF2 IRGQ TCF23 PRX ICA1 ZBTB26 DKC1 NKAP PLCZ1 PORCN CELSR2 POLR2J SEC14L3 TDP1 ZBTB4 CCDC12 COQ10A GLI2 GLTPD2 SPIRE2 CEP162 F13A1 CYP4F12
LARP7 KIF5B NIBAN1 TAS2R38 MGST3 FDXR HEATR3 NAALAD2 NABP1 KLF14 DOCK7 RPGRIP1 ATP6V1F TFIP11 USP35 SAMD10 DGLUCY LIG3 TMEM263 PRDM4 LETM1 PTK6 MPV17 WDR19 NUP210L
TFAP2C VPS35L EXPH5 NELFB PUSL1 PLAA WDR7 SLC37A2 POLI FREY1 POLR1E NECAB3 SEPTIN2 C5orf15 PSD4 TRIM33 TLR5 MAPK14 TRIM14 ZNF583 IKZF5 HEYL TRAPPC1 SLC39A9 CFAP52
ZNF35 SPC24 ELK3 B4GALT2 HS3ST1 TMEM217 PAX2 VPS9D1 FHIP1A TBX21 ASIC5 ASB1 S1PR2 DNAJC25 ZNF382 JHY MED20 SMYD4 GAS2 CCND3 NAXE GID8 IKBIP MCM9 GASK1B
POLR3G TTC21B CTR9 TXK CHCT1 STAP1 TTLL7 WNT9A ORC1 PPP4R3B PSTPIP1 SCIN ZNF507 GTPBP3 PRXL2C C1QBP PHF8 CLSPN HPS3 PEX10 KLF7 MPHOSPH8 KRT80 MRPL17 ZNF319
CALU TUT7 NEUROD4 CDR2 TMEM139 CNOT11 DEPDC1 TAF7L TMEM231 TRIAP1 ANKRD29 GYPC CLIC3 SEC23A SH3GL1 LOC100129520 GSE1 VPS13A PHRF1 SAMD11 CEP68 ELP4 S100A8 SYPL1 CPD
TBL3 PLEKHO2 GBGT1 ZNF280B AZGP1 SPPL2C CLASP1 TK1 ABCB8 FOXP3 MAP3K13 TBC1D22A CITED2 RAD23A KLHL28 YKT6 RUBCN ST6GALNAC3 ARFRP1 ITGB3 BIRC7 GPR84 IHH TAX1BP3 ZFP28
HSPB6 YOD1 GFRA2 BCL7A RRM2B HMX2 SRL PROX2 MIEF1 RGL2 UBALD2 NKAIN1 CCNI GPR21 TMEM154 PDCD11 ACBD7 SLITRK5 TFDP2 GNG3 HECW2 KYAT1 EXTL1 UBAP1 CYP1A2
MRPS17 RAB8A LEMD3 SCX PRSS36 EDN3 SPRY3 STX6 BLZF1 COX6B2 TRIT1 LOC100132146 UCK2 CSE1L RBM26 LILRA5 FAM217B COPS7B DCAKD FAABTP TSPO MREG TUSC1 POM121L2 DPM1
KMT5A C2orf69 BPGM TAS1R2 BLNK ANKRD12 SAXO4 NUP153 ORC6 TNNT3 ABCD2 UNC50 CRTAM ACP3 BRIX1 MAP3K6 RMDN2 PIRT NOBOX MRPS24 POPDC1 PSMB9 EIF1AX RBP2 ITIH1
AK3 HMG20B CDCA3 EI24 ZC3HAV1L GP9 GLS2 CAD RAB38 SAXO6 CEP72 MATN2 IFT122 ADGRD1 ALG8 BRI3 PXMP4 ARHGEF25 ING1 SLC38A11 GPR108 EPN3 GPATCH1 TOB2 BDP1
TEN1 CCDC93 TGM5 ING4 ENTPD7 JAK3 LRRC41 VSX1 HK3 BLTP3B ATM C1QTNF5 GIMAP6 RNF220 PDZD8 ZNF592 TMEM230 UBXN2B NEUROD1 TMEM106A ROMO1 ZFTA SATB2 DESI2 ISCA2
DBH FGF13 BLOC1S4 KLHL40 MRPS10 DBNDD2 UBE2E2 GFOD1 LYPLA2 FAM228B OSBP CENPI VSIG8 GPBAR1 TOP1 TRMT13 RANBP17 NKAPL CHRNA5 PRICKLE3 MGST2 GBP3 VWC2 SCRN3 NAALADL1
KCNG1 DAZAP2 COX18 DLGAP3 WDR44 NOL8 RECQL PTGES KLC4 ARHGEF9 METTL13 FBXO16 ENPEP GSTM5 NSD2 CCDC191 TGIF2 PROS1 RRAS KCNQ2 TMEM8B RGS19 TMC3 C1RL STIL
SEC14L4 ZBTB18 BTBD1 MYADML2
